Cell type: Border-associated macrophage, Brain
Species: Mus musculus
Database: CellMarker 2.0
Papers: A single-cell atlas of mouse brain macrophages reveals unique transcriptional identities shaped by ontogeny and tissue environment. Nature neuroscience 2019 (PMID 31061494) | The CD33 short isoform is a gain-of-function variant that enhances Aβ 1-42 phagocytosis in microglia. Molecular neurodegeneration 2021 (PMID 33766097) | Single-Cell Transcriptomics and In Situ Morphological Analyses Reveal Microglia Heterogeneity Across the Nigrostriatal Pathway. Frontiers in immunology 2021 (PMID 33854507)
Tissue: Brain
Condition: normal

Marker genes (12):
- Atp9b (ATPase, class II, type 9B): reported as MMR; experiment (PMID 31061494)
- Ccr2 (C-C motif chemokine receptor 2): experiment (PMID 33854507)
- Cd63 (CD63 antigen): experiment (PMID 31061494)
- Clec12a (C-type lectin domain family 12, member a): experiment (PMID 31061494)
- Folr2 (folate receptor beta): experiment (PMID 31061494)
- Lyve1 (lymphatic vessel endothelial hyaluronan receptor 1): experiment (PMID 33766097, 33854507)
- MHCII: experiment (PMID 31061494)
- Mrc3: experiment (PMID 33766097)
- Ms4a7 (membrane-spanning 4-domains, subfamily A, member 7): experiment (PMID 33766097)
- Nrp1 (neuropilin 1): experiment (PMID 31061494)
- P2rx7 (purinergic receptor P2X, ligand-gated ion channel, 7): experiment (PMID 31061494)
- Ptprc (protein tyrosine phosphatase receptor type C): experiment (PMID 31061494)
